Disease: neurodevelopmental disorder with dysmorphic facies, impaired speech, and hypotonia
Species: Homo sapiens
Database: GenCC gene-disease validity submissions
Identifier: MONDO:0033562

Genes (1):
- MADD (MAP kinase activating death domain): strong (autosomal recessive, Ambry Genetics); strong (autosomal recessive, G2P) PMID:32761064; strong (autosomal recessive, PanelApp Australia) PMID:28940097 PMID:29302074
